Organism: Homo sapiens
Source: ChEA3 tissue library, cervix
Content: genes co-expressed with the factor in samples of this tissue

Co-expressed genes (300):
DSC2, TDRD5, PKP1, NECTIN1, DSG3, IGHV3OR15-7, ARSH, IGHV3-35, TRAV6, KRT6B, IFFO2, SDC1, IGHV1-69, TGM1, IGHV1-3, SOWAHB, AC136616.2, SHB, CDCA4P2, SERPINB13, LAD1, RP11-34P13.16, CRCT1, ADH7, HIVEP3,
BPIFB2, DSC3, SUSD4, NEXMIF, APLNR, RP11-486B10.4, PRSS22, IGHV3-64, IGLV7-46, KRT16, SLC10A6, ST14, KRT24, LCN2, IGLV4-69, TNFRSF25, IGLV1-36, MARK2, GRHL3, TRAJ33, PADI3, KREMEN1, BUB1B-PAK6, KRT5, IGHV5-51,
PIGR, CDH4, ZBTB7C, IGHV3OR16-8, NANOGP2, CYP4X1, RHCG, NWD2, RGMB, CERS3, RP11-427P5.2, H4C13, AC005794.1, IGLV10-54, SPRR2C, TRAV23DV6, SPINT1, RAPGEF5, EPS8L1, MOGAT2, C6orf132, A2ML1, EFNB1, IGLV7-43, CTD-2193P3.1,
IGKV2-28, TRBJ2-6, FGFR3, MUC5AC, TRAJ10, SH3TC2, CLCA2, GBP6, SDCBP2, TMPRSS11A, TOLLIP, VWA1, C2CD4B, GRHL1, SEMA7A, SFN, TRAJ19, IGHV1-14, TNFRSF4, IGHJ2P, TEDDM2P, SALL3, BASP1P1, ZNF750, HSPA7,
ADAD1P2, IGHV3-38, DTX2P1, SERPINB12, F8A2, MRPS17P5, RP11-293F5.8, TRAJ3, EDN2, GPR68, TP73, PPP2R2DP1, PLEKHG5, H4C6, CCR8, IGHV1-24, IGHV3-22, ATP8B1, PDLIM4, ADRB2, DUSP7, MAST4, RELCH, TMEM41A, LRRC8A,
TMPRSS4, RP11-428I12.1, TMBIM1, DTX2, RAB37, PPARD, ZNF185, SLC26A9, XXBAC-BPG118E17.10, TMEM54, LPA, TACSTD2, CYP4Z1, RGS12, TFCP2L1, TRBV24-1, DOK7, GNA15, GIMAP1-GIMAP5, CENPB, IGHV3-15, TSPOAP1, HINT2P1, IGHV3-63, SERPINB3,
H3C11, GPSM3, TRAV2, IL36G, TRAJ7, TSPAN7, TMEM171, S100A9, CDC42BPG, LTB4R, TRAV1-1, FCGBP, IGLV2-23, CASZ1, KIR2DL4, ANKRD65, FAT2, CENPUP2, IRF7, BICD2, CRYBG2, DMRTA2, DLST, LETM1, SHISA2,
FARP2, FUT3, PLEKHG3, ANO9, CH507-9B2.1, LYPLA2P3, RP11-861L17.2, RP11-126O22.6, PLLP, SERPINB4, GRK2, WNT3A, RP11-162P23.2, ABCA12, SIT1, TBC1D10A, RAP2B, RIPK4, ALDH1B1, PITX1, SPINT2, KRT31, RP11-569G9.7, APOBEC3C, FOXJ1,
SRC, NOTCH3, RP11-521A24.1, KIAA0930, KRT6A, TTC22, CLDN4, SULT1C3, AC233755.2, SIX6, TRAV17, IGLV2-18, RP11-717K11.2, KRT75, DNAJC5, PLEKHG7, TRBV10-3, EPHA2, PPEF2, ALOX12B, OR52N3P, SOX21, ITPKC, SCNN1A, LLNLF-173C4.2,
PKP3, INAVA, IGHA2, DCAF12L1, STAT6, MAP3K6, CLDN1, PSD4, TNS4, RP11-731D1.3, MICALL1, MAPK13, MIGA1, SLC20A2, TNC, RGS14, ZNF792, AMN, HMGB3P24, TRBV15, TRAV14DV4, KRTAP10-1, MFSD2A, PROM2, TNFRSF21,
CDC42SE1, SPRR2A, DPF3, TRBJ1-5, RP11-1021N1.1, TMPRSS2, PCP4L1, ANKRD13D, MDFI, GAPDHP54, GPR149, TRBV3-1, PGLYRP3, TRAV9-2, MEX3D, GAPDHP68, OR2A2, KRT18P36, ZNF683, CBX3P9, HABP2, BCLAF1P2, PRR15L, AC114783.1, RP11-358N4.6,
SGPP2, ATP5MC2P4, RP11-31H15.2, GNRHR2P1, PLXNA2, MYADML, STAB1, KRT127P, DNAJB5P1, KIF3B, RP11-638L3.4, RNF5P1, CT45A9, IRX2, CT45A8, HMGN1P16, TNFRSF18, TRIM67, TPSB2, LLNLF-176F2.1, RP11-788M5.3, TRBV6-2, MEMO1, RP1-203P18.1, LINC03043

Transcription factor: FOXE1 (forkhead box E1)
